Organism: Macaca mulatta
Source: Gene Ontology annotations
Aspect: biological process
Evidence codes: IEA electronic annotation

Genes annotated directly: involved in, IEA (13):
SDCBP FZD7 DHX34 DSCAM RIPK1 THBS1 EGFR A0A5F7ZAL9 EREG EGF WEE2 GLMN KCTD20

Further genes annotated to more specific terms (9):
DSTYK, PPIA, TSACC, GPER1, IL15, B7, HMGA2, LEP, GAS6

GO term: positive regulation of phosphorylation
Any process that activates or increases the frequency, rate or extent of addition of phosphate groups to a molecule.
Identifier: GO:0042327
Synonyms: up regulation of phosphorylation; up-regulation of phosphorylation; upregulation of phosphorylation
Parent terms: is a regulation of phosphorylation; is a positive regulation of phosphate metabolic process
Regulates: positively regulates phosphorylation
Child terms with annotated genes: positive regulation of protein phosphorylation (8); positive regulation of kinase activity (6)
